Disease: cataract 31 multiple types
Species: Homo sapiens
Database: Rat Genome Database disease ontology annotations
Description: A cataract that has material basis in heterozygous mutation in the CHMP4B gene on chromosome 20q11.
Identifier: DOID:0110265
Synonyms: CHMP4B-RELATED DISORDER; CPP3; CTPP3; CTRCT31; posterior polar cataract 3
Parent terms: is a autosomal dominant disease; is a cataract
Evidence codes: EXP inferred from experiment; IAGP association of genotype and phenotype

Genes annotated directly (1):
- CHMP4B (charged multivesicular body protein 4B): EXP from CTD; IAGP from ClinVar; IAGP from OMIM; 3 more
